Organism: Mus musculus
Source: Gene Ontology annotations
Aspect: biological process
Evidence codes: ISO sequence orthology

Genes annotated directly (3):
- Cdc5l (cell division cycle 5-like): involved in, ISO
- Cdc5lrt8 (cell division cycle 5 like, retrotransposed 8): involved in, ISO
- Cdc5lrt9 (cell division cycle 5 like, retrotransposed 9): involved in, ISO

GO term: cellular response to wortmannin
Any process that results in a change in state or activity of a cell (in terms of movement, secretion, enzyme production, gene expression, etc.) as a result of a wortmannin stimulus.
Identifier: GO:1904568
Synonyms: cellular response to wartmannin
Parent terms: is a cellular response to ketone; is a response to wortmannin
